RAB44 (Homo sapiens): relations recorded in curated interaction databases

RAB44 interacts with CRY1 (IntAct) [PMID 23133559]; HIF1A (BIND) [PMID 15780936]; MYC (BIND) [PMID 15780936]; PIAS2 (BIND) [PMID 15780936]; SP1 (BIND) [PMID 15780936]; TP53 (BIND) [PMID 15574328].